Organism: Aspergillus nidulans FGSC A4
Source: Gene Ontology annotations
Aspect: biological process
Evidence codes: IBA biological aspect of ancestor; IEA electronic annotation

Genes annotated directly (5):
- alkA (DNA-3-methyladenine glycosylase II): involved in, IBA
- ANIA_07782 (alpha-ketoglutarate-dependent dioxygenase AlkB family protein): involved in, IBA
- ANIA_02527 (isochorismatase family protein family): involved in, IEA
- ANIA_00881 (putative CUE domain protein): involved in, IEA
- ANIA_03951 (uncharacterized protein): involved in, IBA

GO term: DNA alkylation repair
The repair of alkylation damage in DNA, e.g. the removal of a non-physiological alkyl group from a nucleobase. This is usually mediated by DNA alkyltransferases.
Identifier: GO:0006307
Parent terms: is a DNA repair
